Organism: Homo sapiens
Source: Harmonizome dataset GeneRIF Biological Term Annotations
Set type: biological term
Association: gene-biological term associations from literature-supported statements describing functions of genes
Measurement: association by literature curation

Genes (176):
DNM1, EIF4B, TERT, ITGB8, MAP2K2, NET1, SSH1, PICALM, IFNB1, RCOR1, STAT2, CDKN1A, INSM1, IFNL2, CCR5, POLH, BID, RAB27A, IFI16, CASP3, IRF3, STAT1, ACTG1, SP100, ITGA5,
SRSF3, STAT4, CR1, CHMP3, HSPA8, CREBZF, NECTIN2, NLRP3, KLF15, CYTIP, IL13, UNC93B1, DNAJB1, CFLAR, TNF, ATRX, KIR3DS1, AKT1, CD8A, MSN, IL3RA, PROX1, CSTA, ADORA1, IRF2,
PDZD8, CD80, KIR2DL2, KIR2DL5A, PKLR, PTGER2, LCK, CLU, GTF2H1, PRKD1, NPM1, NFKBIA, CTSH, PIK3CG, HDAC9, SOCS1, KIR2DS5, IKBKG, EIF2AK3, TOR1A, BAG3, SLPI, IL4, APP, XRCC5,
KLHL24, FLG, XBP1, ITGB6, TRAF3, MON1B, RAC1, APOE, H2BC21, XPO1, SPDEF, EIF4E, EIF2AK2, CFL1, TNFSF14, SRSF7, TSC22D3, PRKRA, LMNA, HIPK2, IFNL1, PIK3CA, ARID3A, EIF2A, CTSL,
AFDN, DAXX, MAP2K1, RELA, TLR3, PIM1, CLOCK, NECTIN1, PTGER4, MICB, C21orf91, CTCF, NOD2, ATR, CXCL10, ALYREF, EIF4H, CDKN2A, CST3, IFNG, SENP1, TP53, TICAM1, CDC42, PILRA,
HDAC5, DNM2, LMNB1, LIFR, NXF1, IL10, EGR1, CLDN1, USP7, ITGAV, HLA-A, RAB1A, ITGB3, REST, CTSS, DEFB1, DST, SAMHD1, SNAI2, IGF2R, NUCLEOLIN, IRF7, TNFRSF1A, XCR1, APPBP2,
H4C14, TNFRSF14, HLA-DRB1, RAB1B, SAP30BP, NFKB1, TGFB1, IL25, HCFC1, CD86, SMAD3, HDAC4, RAB43, TLR9, XRCC6, TPT1, CIITA, HS3ST6, SP1, PML, SELPLG, FEN1, ASF1A, TLR2, MARCO,
ERBB2

Gene list: herpes
